Transcription factor: ZNF442 (zinc finger protein 442)
Species: Homo sapiens
Database: ChEA3 tissue library, endocrine glands
Content: genes co-expressed with the factor in samples of this tissue

Co-expressed genes (300):
SEPTIN7P6 RSU1P3 AC002429.5 HAUS2 ARIH1 PCBP2P1 EAF1 CTDSPL2 ZNF441 ZNF410 ZNF44 ADAM21 MKLN1 CEP152 IQUB SMURF1 NBPF26 ZNF808 NOTCH2NLA RBM24 XRCC2 AGO2 ADAM20P1 SPDYE6 ZNF887P
DONSON ADAM20 RRN3 RAB28P5 MAGEA12 ZNF433 RRAGD MTND4P32 KPNA6 LCORL RBM15 RP11-330M2.4 ZBTB11 PPP3CC ULK4P3 BEND3P1 CFHR3 HELLS RALGAPA1P1 SOCS4 NUP58 RP4-814D15.1 NCR3LG1 CSAG1 ZNF844
SPTLC1P1 CTD-2116N17.1 ZNF417 AMD1 RP11-1070B7.2 FAM111B RELT RAB8B STK4 RBL1 ARHGAP5 PEX13 MFAP3 AC073091.2 PAXBP1 AKAP9 TET1P1 ZNF562 GPNMB KLHL11 SUCLA2P2 RP11-30H9.1 RP11-272L13.4 TAOK1 RASAL2
DIP2C-AS1 MAGEA1 CSNK1G1 WDR49 MAGEC2 PEAK1 SRPK2 REV3L VDAC1P8 AC004980.10 EPHA5 RPL21P121 NPAT ZNF680P1 PHB1P12 MTCYBP32 THAP12P3 CTD-2540L5.9 LIN54 HRK VCX3A CXADR MTND5P26 RP11-458D21.5 COX7BP1
FGF14 HDGFL1 ARL5B RP11-959I15.1 MCM7 SHOX2 KRT18P54 HMGB1P14 PAGE2 PPM1D CTD-2666L21.2 CTB-152G17.5 RP11-225N10.3 MAGEA2B CDK2 RPL23AP30 RAD17P2 MOB1A PPM1AP1 GJA9 GAPVD1 MRPS6P2 ZNF367 GPR3 RLF
MYH13 SMG1 RP11-950K24.2 DYRK3 HSPA14 MTATP6P19 BRAF CTD-2561J22.2 RP11-393I2.2 MAGEA2 RP11-18B3.2 MUSK NEU1 UHRF2 CTBP2P8 RP11-1070B7.3 SLC19A2 SERTAD4BP INSYN2A GARRE1 OR7E38P ZNF627 TET3 ZNF35 PNP
AC006539.3 MAGEA6 ZNF649 FDPSP7 PTGS2 EZH2 RP11-404P21.9 IMPA1 ODC1 FAM53C RP11-753G20.2 TMEM38B MTCO2P19 RP11-272L13.2 PDE12 RP11-15H20.8 SPDYE1 OBI1 AC004980.7 HACD2 PAGE5 TAF9 RP11-309L24.4 ZNF625 ZNF625-ZNF20
MCM10 VMA21 NUFIP2 ZNF57 AHR CHD1 YTHDF3 C3orf38 RP13-228J13.6 VDAC1P12 PPP1R12A ATAD2 IRGQ FERMT2 RP11-767N6.2 ZNF136 OR2L1P IFRD1 HBP1 RP3-407E4.4 STRIP2 DTL FBXO33 PLA2G15 PPP1R15A
ARK2N RPL7AP65 ZNF292 RP3-406C18.2 DUTP2 GCNT1P2 YES1 RP11-74C1.2 SAR1A SMG1P3 ARRDC4 INO80D RCOR1 MARK2P8 NFAT5 HYCC2 ZNF394 USP37 RP11-173G21.1 MAGEA9B TMEM38A WDR76 BAG4 CNTRL ZNF878
ERVK3-1 POLK ZNF761 DHX8 ZNF267 LINC01347 FHIP1A KRASP1 RP11-406H23.5 CTC-429C10.7 FBXL13 ARRDC3 ZNF317 DDX6 HDX NUP153 YWHAG LAMP2 RP11-235P11.1 ADCY8 NDUFB8P1 CASP8AP2 ISL2 CSAG4 RP11-403B2.10
FRAT2 ZNF695 H3C13 TFRC SPAG9 RHOQP1 ZNF460 LIN7C RP11-145E5.5 ZNF93 RP11-100G15.12 KRTAP19-1 HASPIN KPNA4 WRN ZNF586 AC011242.5 MAGEA3 VN1R82P CDC25A ZNF14 PRL SLC71A3P ZNF324 RP11-646I6.3
MED6 TXNL4B RP11-114M5.1 RP11-109N23.5 SLC39A14 PDHA1P1 RP11-812I20.2 RP11-157K17.5 SMG1P1 WNT16 ACSM4 SMG1P5 CTC-498M16.3 ELL ZNF700 DDX18P1 MTCO3P19 RP11-420A21.1 HEPACAM2 C21orf91 TET1 PUM1 ZFYVE1 ULK4P2 GLULP6
